Organism: Homo sapiens
Source: Probes & Drugs

Targets (7):
- PDLIM7 (PDZ and LIM domain 7): cellular pActivity 4.24
- LAP (Laryngeal adductor paralysis): biochemical pActivity 5.57
- SMN1 (survival of motor neuron 1, telomeric): biochemical pActivity 5.6
- RAB9A (RAB9A, member RAS oncogene family): biochemical pActivity 6.55
- AMPC: biochemical pActivity 4.5
- RORC (RAR related orphan receptor C): biochemical pActivity 5.62
- NPC1 (NPC intracellular cholesterol transporter 1): biochemical pActivity 6.5

Compound: WAY-353370
